Organism: Mus musculus
Source: Gene Ontology annotations
Aspect: molecular function
Evidence codes: IBA biological aspect of ancestor; IEA electronic annotation; ISO sequence orthology; ISS sequence or structural similarity

Genes annotated directly (1):
- Treh (trehalase (brush-border membrane glycoprotein)): enables, IEA; ISS; IBA; ISO

GO term: alpha,alpha-trehalase activity
Catalysis of the reaction: alpha,alpha-trehalose + H2O = 2 D-glucose.
Identifier: GO:0004555
Parent terms: is a trehalase activity
